PE(20:4(8Z,11Z,14Z,17Z)/20:5(5Z,8Z,11Z,14Z,17Z))
Homo sapiens, Harmonizome dataset HMDB Metabolites of Enzymes

Link: http://www.hmdb.ca/metabolites/HMDB09434
Set type: metabolite
Association: protein-metabolite associations by manual literature curation
Measurement: association by literature curation

Genes (42):
ABHD4 ATP10A ATP10B ATP10D ATP11A ATP11B ATP11C ATP8A1 ATP8A2 ATP8B1 ATP8B2 ATP8B3 ATP8B4 ATP9A CEPT1 NAPEPLD PEBP1 PEBP4 PEMT PISD PLA2G10 PLA2G12B PLA2G1B PLA2G2D PLA2G2E
PLA2G2F PLA2G3 PLA2G4A PLA2G4B PLA2G5 PLA2G6 PLD1 PLD2 PLD3 PLD4 PLSCR1 PLSCR2 PLSCR3 PLSCR4 PLSCR5 PLTP SELENOI
